IMD2 (Saccharomyces cerevisiae): relations recorded in curated interaction databases

IMD2 interacts with BMS1 (IntAct) [PMID 16429126]; CLP1 (IntAct/BioGRID) [PMID 16429126]; COQ4 (IntAct) [PMID 16429126]; COX18 (IntAct) [PMID 16554755]; DSN1 (BioGRID) [PMID 21107429]; ECM1 (IntAct) [PMID 16429126]; EMG1 (IntAct) [PMID 16429126]; ESF1 (IntAct) [PMID 16429126]; GBP2 (IntAct) [PMID 16429126]; GSH1 (IntAct/BioGRID) [PMID 16429126]; HRP1 (IntAct) [PMID 16429126]; IMD1 (IntAct) [PMID 16554755]; IMD3 (IntAct/BioGRID) [PMID 14759368, 16429126, 16554755]; IMD4 (IntAct/BioGRID) [PMID 16429126, 16554755]; IMP3 (IntAct) [PMID 16429126]; KRI1 (IntAct/BioGRID) [PMID 16429126]; KRR1 (IntAct) [PMID 16429126]; MRPS28 (IntAct) [PMID 16429126]; NAB2 (BioGRID) [PMID 19840948]; NOP56 (IntAct) [PMID 16429126]; NOP58 (IntAct) [PMID 16429126]; NPR2 (IntAct) [PMID 25073740]; NRD1 (BioGRID) [PMID 22028667]; PAB1 (IntAct) [PMID 16429126]; PCF11 (IntAct/BioGRID) [PMID 16429126].
IMD2 interacts with PRP19 (BioGRID) [PMID 11804584]; PWP2 (IntAct) [PMID 16429126]; RCL1 (IntAct) [PMID 16429126]; RPL13A (IntAct) [PMID 16429126]; RPL18A (IntAct) [PMID 16429126]; RPL36A (IntAct) [PMID 16429126]; RRP9 (IntAct) [PMID 16429126]; SSA1 (IntAct) [PMID 19536198]; SSU72 (IntAct) [PMID 16429126]; TAF1 (IntAct) [PMID 16429126]; UTP15 (IntAct) [PMID 16429126]; UTP20 (IntAct) [PMID 16429126]; XRN1 (IntAct) [PMID 16429126].